Transcription factor: NR2F1 (nuclear receptor subfamily 2 group F member 1)
Species: Homo sapiens
Database: ChEA3 tissue library, heart
Content: genes co-expressed with the factor in samples of this tissue

Co-expressed genes (300):
HTR7P1, ADORA2B, PLA2G4A, PLA2R1, RGS20, RAB43, RCN1, AMPD2, POM121L9P, GLIS3, L3HYPDH, KCNG2, TMEM44, PNMA2, CAPN5, GGTLC4P, ATL3, MEST, KCNT2, CHSY1, GALNT2, CPD, PTPRQ, LRRC17, RP11-745A24.1,
SARDH, TK2, POM121L1P, GPR158, SATB2, YAP1P1, MGAT2, STXBP5, AHR, PAX8, FREY1, GDF5, ULBP3, STX6, RCN3, RIN1, CHST2, EPS8, IL6ST, ESYT1, P4HB, CDYL2, SHC3, G6PD, COL5A1,
RP11-61L23.2, SLC35G2, RIC1, IMPDH1, TMEM256-PLSCR3, TRAM2, HIF1A, TFPI, PAPSS2, FOXD2, RAC2, ADAMTS2, XYLB, POFUT1, NBPF3, KIAA1549L, CHSY3, COL5A2, PRKG2, VAX2, TBC1D2B, CA12, CLMP, SHC1, OR6A2,
WFDC3, NQO1, BET1L, ODF2, AC010091.1, GPR156, MED8, FBLN2, TMEM260, LRRC37A17P, ZNF469, TMED7-TICAM2, ZDHHC20, KCNS1, WDR81, CATSPERE, FOXC2, SLC9A7, INSYN2B, SLC2A10, IGFBP7, ANXA4, LRRC59, BCAR3, OS9,
TWIST2, VIM, FUCA2, APBB2, COL6A1, AC008268.2, NAALADL2, KLHL5, TBX18, SEC22B, SH3TC1, POLR1E, HGD, PLSCR4, VGLL3, AMMECR1L, LMF1, PHLDA1, ITPRIPL2, IL10RB, ERMAP, DKK1, KCTD11, DPYD, PTGS2,
TMED3, ZNF773, MST1L, NBPF10, SLC22A31, CLEC11A, CEP170P1, TRPV2, CLEC18C, RUNX2, CTTNBP2NL, TM9SF1, AMOTL2, USP17L1, HOXD3, WASHC5, EGFR, CLRN1, ABHD14B, PLK2, ZNF410, RFLNA, ZFTA, LAMB1, HHIPL1,
VASN, EFEMP1, FOXL1, NIBAN2, LL22NC03-80A10.6, PDCD6, SERPINH1, RAB8B, HAO2, TMEM35B, CUBN, KIRREL1, CERS2, ZNF860, IL6, CSNK1G1, ASS1P1, CHD3, F2R, FAM27B, PRRT3, PIEZO1, DUSP18, HEXA, MDM2,
COL3A1, ITGA10, SLC22A1, FKBP10, MARCHF10, SLC6A4, KTI12, IRAK1, IKBIP, MYC, MELTF, RTL10, ZSWIM8, TWF1, AOX1, CDK2AP1, QSOX1, SLC38A2, CGREF1, EIF6, STARD5, ELOA, DBH, ZNF444P1, FOXC1,
ABCA4, BRD3OS, SYT16, KIF13B, NOP14, COL6A2, COL1A2, DSEL, DYNLRB2, RPS18P9, TXNRD1, NOXRED1, RP11-3B12.4, GALNT7, PRICKLE2, LGALS1, FAS, ATG101, DCTN5, PLOD1, IL9RP3, LTBR, UHRF2, EVC, DPYSL2,
LY6K, SEL1L3, XYLT2, NANP, TMEM171, HPD, PIK3C2G, BNIP3L, RAB11FIP5, SLC50A1, PTPN9, SLC9C2, PIGB, ALDH18A1, ZBTB45P2, AMMECR1, MTHFD1L, IL13RA2, SMURF1, PAPLN, IER5L, TCIRG1, SLC4A2, TTC5, LASP1,
PRR15, MICB, BOK, ART4, TRIM4, CTC-281F24.5, BZW1, ZSCAN32, CTNS, CEP170, RP11-12A20.6, GNPNAT1, ULBP2, PARP4, GALNT11, NECAP2, TSPAN4, TXNP6, RP11-64D22.5, SERPINB8, NME2, SCN2A, PXDN, SLC25A15, ST6GALNAC6,
CENPBD2P, TMSB10, SRPX2, METTL6, CASS4, TCAF1P1, CYBA, SLFN12, CDH9, SLC39A11, MAML2, GNG12, HSPE1P26, CTD-3092A11.1, FADD, TCAF2P1, SLC2A6, NPY2R, ZNF286B, MED27, DEPTOR, EXT2, NOTCH2, IL21R, SHISAL1
